Organism: Sus scrofa
Source: Gene Ontology annotations
Aspect: biological process
Evidence codes: IBA biological aspect of ancestor; IEA electronic annotation

Genes annotated directly (2):
- MARS2: involved in, IEA; IBA
- MARS1: involved in, IEA; IBA

GO term: methionyl-tRNA aminoacylation
The process of coupling methionine to methionyl-tRNA, catalyzed by methionyl-tRNA synthetase. The methionyl-tRNA synthetase is a class-I synthetase. The activated amino acid is transferred to the 2'-OH group of a methionine-accetping tRNA. The 2'-O-aminoacyl-tRNA will ultimately migrate to the 3' position via transesterification.
Identifier: GO:0006431
Parent terms: is a tRNA aminoacylation for protein translation
